# lens (part 1 of 2)

Organism: Mus musculus
Source: Alliance of Genome Resources curated wild-type expression
Aspect: anatomical structure

Genes expressed here (1018):
- A830021M18Rik: (TS23, RNA in situ) PMID:21267068
- Aadac: (TS22, RNA in situ) PMID:14681479
- Abcd3: (TS22, RNA in situ) PMID:14681479
- Abcf2: (TS22, RNA in situ) PMID:14681479
- Abcg1: (TS22, RNA in situ) PMID:14681479
- Abi2: (TS26, immunohistochemistry) PMID:15572692; (TS24, immunohistochemistry) PMID:15572692
- Acaa1a: (TS22, RNA in situ) PMID:14681479
- Acaca: (TS22, RNA in situ) PMID:14681479
- Acad8: (TS22, RNA in situ) PMID:14681479
- Acad9: (TS22, RNA in situ) PMID:14681479
- Acadm: (TS22, RNA in situ) PMID:14681479
- Acat2: (TS22, RNA in situ) PMID:14681479
- Ache: (TS22, RNA in situ) PMID:14681479
- Acly: (TS22, RNA in situ) PMID:14681479
- Aco1: (TS22, RNA in situ) PMID:14681479
- Aco2: (TS22, RNA in situ) PMID:14681479
- Acot2: (TS22, RNA in situ) PMID:14681479
- Acp1: (TS22, RNA in situ) PMID:14681479
- Acsl1: (TS22, RNA in situ) PMID:14681479
- Acsl3: (TS22, RNA in situ) PMID:14681479
- Actc1: (TS22, RNA in situ) PMID:14681479
- Actr10: (TS22, RNA in situ) PMID:14681479
- Adam10: (TS23, RNA in situ) PMID:21267068
- Adamts18: (TS23, RNA in situ) PMID:35240198; (TS20, RNA in situ) PMID:27638769; 6 more
- Adamts5: (TS28, knock-in reporter)
- Adamtsl4: (TS28, RT-PCR) PMID:26405179
- Adamtsl5: (TS24, RNA in situ) PMID:23010571; (TS24, immunohistochemistry) PMID:23010571
- Adat1: (TS22, RNA in situ) PMID:14681479
- Adcy3: (TS22, RNA in situ) PMID:14681479
- Adgrb2: (TS28, knock-in reporter)
- Adgrv1: (TS23, RNA in situ) PMID:11606593; (TS21, RNA in situ) PMID:11606593
- Adipor2: (TS28, knock-in reporter)
- Adk: (TS22, RNA in situ) PMID:14681479
- Adsl: (TS22, RNA in situ) PMID:14681479
- Afdn: (TS27, RT-PCR) PMID:26212757; (TS28, RT-PCR) PMID:26212757
- Aff4: (TS22, RNA in situ) PMID:14681479
- Agl: (TS22, RNA in situ) PMID:14681479
- Ahr: (TS23, RNA in situ) PMID:8589437; (TS21, immunohistochemistry) PMID:8589437
- Ak2: (TS22, RNA in situ) PMID:14681479
- Ak3: (TS22, RNA in situ) PMID:14681479
- Akap8: (TS22, RNA in situ) PMID:14681479
- Akr1a1: (TS22, RNA in situ) PMID:14681479
- Akr1b1: (TS28, northern) PMID:7851421
- Aldh1a1: (TS22, RNA in situ) PMID:14681479; (TS22, immunohistochemistry) PMID:10570467; 1 more
- Aldh1a3: (TS22, RNA in situ) PMID:14681479
- Aldh1l1: (TS22, RNA in situ) PMID:14681479
- Aldh7a1: (TS22, RNA in situ) PMID:14681479
- Aldh9a1: (TS22, RNA in situ) PMID:14681479
- Aldoa: (TS22, RNA in situ) PMID:14681479; (TS24, RT-PCR) PMID:34127677; 1 more
- Aldoart2: (TS23, RNA in situ) PMID:21267068
- Alk: (TS22, immunohistochemistry) PMID:16458083; (TS21, immunohistochemistry) PMID:16458083; 1 more
- Alx4: (TS22, RNA in situ) PMID:14681479
- Amd1: (TS22, RNA in situ) PMID:14681479
- Amd2: (TS22, RNA in situ) PMID:14681479
- Amelx (amelogenin, X-linked): (TS26, immunohistochemistry) PMID:19097165
- Ankrd11: (TS22, immunohistochemistry) PMID:33996804
- Ano1: (TS22, RNA in situ) PMID:14681479
- Anp32a: (TS22, RNA in situ) PMID:14681479
- Ap2b1 (adaptor-related protein complex 2, beta 1 subunit): (TS22, RNA in situ) PMID:14681479
- Apc: (TS23, immunohistochemistry) PMID:19515997
- App: (TS22, RNA in situ) PMID:14681479
- Aprt: (TS22, RNA in situ) PMID:14681479
- Aqp1: (TS28, western) PMID:17377981; (TS27, RT-PCR) PMID:17377981; 2 more
- Aqp3: (TS28, RT-PCR) PMID:38354944; (TS28, western) PMID:38354944; 1 more
- Aqp5: (TS28, immunohistochemistry) PMID:38354944
- Arf3: (TS22, RNA in situ) PMID:14681479
- Arg2 (arginase type II): (TS22, RNA in situ) PMID:14681479
- Arhgap5: (TS22, RNA in situ) PMID:14681479; (TS22, RNA in situ) PMID:17953485
- Arid1a: (TS22, RNA in situ) PMID:14681479
- Arid1b: (TS22, RNA in situ) PMID:14681479
- Arid3b: (TS23, RNA in situ) PMID:21267068
- Arl13b: (TS23, immunohistochemistry) PMID:30929925
- Arnt: (TS23, immunohistochemistry) PMID:8589438
- Arpc2 (actin related protein 2/3 complex, subunit 2): (TS24, immunohistochemistry) PMID:15572692
- Arpp21 (cyclic AMP-regulated phosphoprotein, 21): (TS28, RT-PCR) PMID:18755693
- Art4: (TS22, RNA in situ) PMID:14681479
- Arx: (TS22, RNA in situ) PMID:17953485; (TS22, RNA in situ) PMID:14681479
- Asl: (TS22, RNA in situ) PMID:14681479
- Ass1: (TS22, RNA in situ) PMID:14681479
- Atf3: (TS28, RT-PCR) PMID:18755693; (TS27, RT-PCR) PMID:18755693; 1 more
- Atf4 (activating transcription factor 4): (TS27, western) PMID:21044701; (TS25, western) PMID:21044701; 6 more
- Atf6: (TS27, western) PMID:21044701; (TS23, western) PMID:21044701; 5 more
- Atp1a1: (TS22, RNA in situ) PMID:14681479
- Atp1b3: (TS22, RNA in situ) PMID:14681479
- Atp2b3: (TS22, RNA in situ) PMID:14681479
- Atp5f1b: (TS22, RNA in situ) PMID:14681479
- Atp5f1c: (TS22, RNA in situ) PMID:14681479
- Atp5f1d: (TS22, RNA in situ) PMID:14681479
- Atp5mc3: (TS22, RNA in situ) PMID:14681479
- Atp5mg: (TS22, RNA in situ) PMID:14681479
- Atp5pd: (TS22, RNA in situ) PMID:14681479
- Atp6ap1: (TS22, RNA in situ) PMID:14681479
- Atp6v0a1: (TS22, RNA in situ) PMID:14681479
- Atp6v0c: (TS22, RNA in situ) PMID:14681479
- Atp6v1a: (TS22, RNA in situ) PMID:14681479
- Atp6v1b2 (ATPase, H+ transporting, lysosomal V1 subunit B2): (TS22, RNA in situ) PMID:14681479
- Atp6v1d: (TS22, RNA in situ) PMID:14681479
- Atp6v1e1: (TS22, RNA in situ) PMID:14681479
- Atp6v1g1: (TS22, RNA in situ) PMID:14681479
- Atp8a1: (TS28, knock-in reporter)
- Atxn2: (TS23, RNA in situ) PMID:21267068
- Atxn7: (TS24, RT-PCR) PMID:34127677; (TS27, RT-PCR) PMID:34127677
- Auts2: (TS22, RNA in situ) PMID:14681479
- Avp: (TS22, RNA in situ) PMID:17953485; (TS22, RNA in situ) PMID:14681479
- Axin1: (TS27, RT-PCR) PMID:34127677; (TS24, RT-PCR) PMID:34127677
- Azin2 (antizyme inhibitor 2): (TS22, RNA in situ) PMID:14681479
- B3glct: (TS27, RNA in situ) PMID:27687499
- B3gnt5: (TS22, RNA in situ) PMID:14681479
- Bach1: (TS22, RNA in situ) PMID:14681479
- Bambi: (TS22, RNA in situ) PMID:14681479; (TS27, RT-PCR) PMID:34127677; 1 more
- Bckdha: (TS22, RNA in situ) PMID:14681479
- Bcl9: (TS21, immunohistochemistry) PMID:25184676; (TS23, immunohistochemistry) PMID:25184676
- Bcl9l: (TS21, immunohistochemistry) PMID:25184676; (TS23, immunohistochemistry) PMID:25184676
- Bco1: (TS22, RNA in situ) PMID:14681479
- Bcor: (TS21, RNA in situ) PMID:17344103; (TS23, RNA in situ) PMID:17344103
- Bex2: (TS21, RNA in situ) PMID:33100228
- Bex4: (TS21, RNA in situ) PMID:33100228
- Bfsp1 (beaded filament structural protein 1, in lens-CP94): (TS23, RNA in situ) PMID:21267068
- Bfsp2: (TS23, RNA in situ) PMID:21267068
- Bhlhe22: (TS22, RNA in situ) PMID:14681479
- Bhlhe41: (TS22, RNA in situ) PMID:12175508; (TS24, RNA in situ) PMID:12175508
- Bin3: (TS24, RT-PCR) PMID:34127677; (TS27, RT-PCR) PMID:34127677
- Birc5: (TS22, RNA in situ) PMID:14681479
- Birc7: (TS28, RT-PCR) PMID:26218911; (TS24, RT-PCR) PMID:26218911; 4 more
- Bmi1: (TS22, RNA in situ) PMID:14681479
- Bmp4: (TS27, RNA in situ) PMID:11180952; (TS22, RNA in situ) PMID:11180952; 3 more
- Btf3: (TS22, RNA in situ) PMID:14681479
- Btg3 (BTG anti-proliferation factor 3): (TS22, RNA in situ) PMID:14681479
- C1qtnf5: (TS28, RT-PCR) PMID:17122142
- Ca1: (TS22, RNA in situ) PMID:14681479
- Ca15: (TS22, RNA in situ) PMID:14681479; (TS22, RNA in situ) PMID:17626619
- Cad (carbamoyl-phosphate synthetase 2, aspartate transcarbamylase, and dihydroorotase): (TS22, RNA in situ) PMID:14681479
- Cadm1: (TS28, western) PMID:21217103; (TS27, western) PMID:21217103
- Calcb: (TS22, RNA in situ) PMID:14681479
- Calm1: (TS22, RNA in situ) PMID:14681479
- Calm2: (TS22, RNA in situ) PMID:14681479
- Calm3: (TS22, RNA in situ) PMID:14681479
- Camk2g: (TS22, RNA in situ) PMID:14681479
- Camsap1: (TS24, RT-PCR) PMID:36092713
- Capn10: (TS28, western) PMID:12634108; (TS28, immunohistochemistry) PMID:12634108; 2 more
- Capn2: (TS28, western) PMID:12634108; (TS27, western) PMID:12634108
- Capn3 (calpain 3): (TS28, immunohistochemistry) PMID:12634108; (TS24, immunohistochemistry) PMID:12634108; 16 more
- Capn7: (TS28, knock-in reporter)
- Caprin2: (TS27, RNA in situ) PMID:19275872; (TS22, RNA in situ) PMID:19275872; 6 more
- Cars1: (TS22, RNA in situ) PMID:14681479
- Cask: (TS22, RNA in situ) PMID:14681479
- Casz1: (TS24, RT-PCR) PMID:34127677; (TS27, RT-PCR) PMID:34127677
- Cbfa2t2: (TS22, RNA in situ) PMID:14681479
- Cbr1: (TS22, RNA in situ) PMID:14681479
- Ccn1: (TS22, RNA in situ) PMID:14681479
- Ccnd1: (TS21, immunohistochemistry) PMID:19515997; (TS21, immunohistochemistry) PMID:16627858
- Ccnd2: (TS24, RNA in situ) PMID:19449303; (TS21, immunohistochemistry) PMID:16627858; 2 more
- Cd38: (TS22, RNA in situ) PMID:14681479
- Cd44: (TS28, RT-PCR) PMID:19853364
- Cd81: (TS22, RNA in situ) PMID:14681479
- Cdc42 (cell division cycle 42): (TS28, western) PMID:18824165
- Cdca7: (TS22, RNA in situ) PMID:14681479
- Cdh1: (TS22, knock-in reporter) PMID:15673570; (TS21, immunohistochemistry) PMID:19515997; 1 more
- Cdh10: (TS22, RNA in situ) PMID:14681479
- Cdh2: (TS28, immunohistochemistry) PMID:11784073; (TS28, RNA in situ) PMID:12126948; 6 more
- Cdh3: (TS22, RNA in situ) PMID:14681479
- Cdh4: (TS22, RNA in situ) PMID:14681479
- Cdh6: (TS22, RNA in situ) PMID:14681479
- Cdh8: (TS22, RNA in situ) PMID:14681479; (TS22, RNA in situ) PMID:17953485
- Cdk1 (cyclin dependent kinase 1): (TS24, RT-PCR) PMID:36092713
- Cdk4: (TS22, RNA in situ) PMID:14681479
- Cdk5: (TS22, RNA in situ) PMID:14681479
- Cdkn1a (cyclin dependent kinase inhibitor 1A): (TS28, RT-PCR) PMID:24142690
- Cdkn1b (cyclin dependent kinase inhibitor 1B): (TS21, immunohistochemistry) PMID:11218061; (TS25, immunohistochemistry) PMID:11218061; 1 more
- Cdkn1c: (TS23, immunohistochemistry) PMID:11218061; (TS22, RNA in situ) PMID:14681479; 7 more
- Cdkn2a: (TS23, RT-PCR) PMID:16620915; (TS28, RT-PCR) PMID:24142690
- Cdkn2b: (TS28, RT-PCR) PMID:24142690
- Cdo1: (TS22, RNA in situ) PMID:14681479
- Celf1: (TS22, RNA in situ) PMID:23468433; (TS22, immunohistochemistry) PMID:23468433
- Celsr2: (TS28, knock-in reporter)
- Cerk: (TS28, RT-PCR) PMID:23142158
- Cerkl: (TS28, RT-PCR) PMID:23142158
- Cert1: (TS22, RNA in situ) PMID:14681479
- Ces2g: (TS22, RNA in situ) PMID:14681479
- Chd2: (TS22, RNA in situ) PMID:30277262
- Chd7: (TS22, RNA in situ) PMID:16207732; (TS22, RNA in situ) PMID:30277262
- Chd8 (chromodomain helicase DNA binding protein 8): (TS22, RNA in situ) PMID:30277262
- Chdh: (TS22, RNA in situ) PMID:14681479
- Chkb: (TS22, RNA in situ) PMID:14681479
- Chmp4b: (TS28, western) PMID:31404815
- Chst1: (TS22, RNA in situ) PMID:14681479
- Chst15 (carbohydrate sulfotransferase 15): (TS22, RNA in situ) PMID:14681479
- Cimip1: (TS28, RT-PCR) PMID:18755693; (TS27, RT-PCR) PMID:18755693; 1 more
- Cited2: (TS22, RNA in situ) PMID:14681479
- Clu: (TS22, RNA in situ) PMID:14681479
- Cmas: (TS22, RNA in situ) PMID:14681479
- Cnih1: (TS22, RNA in situ) PMID:14681479
- Cnih2 (cornichon family AMPA receptor auxiliary protein 2): (TS22, RNA in situ) PMID:14681479
- Cnih3: (TS22, RNA in situ) PMID:14681479
- Cnn2: (TS28, RT-PCR) PMID:31992794; (TS27, RT-PCR) PMID:31992794
- Cnn3 (calponin 3, acidic): (TS27, RT-PCR) PMID:31992794; (TS28, RT-PCR) PMID:31992794
- Cnot1: (TS22, RNA in situ) PMID:14681479
- Cnot6: (TS22, RNA in situ) PMID:14681479
- Cntn1: (TS22, RNA in situ) PMID:14681479
- Col18a1: (TS22, RNA in situ) PMID:14681479
- Col2a1: (TS24, RNA in situ) PMID:9112989; (TS27, northern) PMID:9112989; 3 more
- Col3a1: (TS24, RT-PCR) PMID:36092713
- Col4a1: (TS28, immunohistochemistry) PMID:7678834; (TS27, immunohistochemistry) PMID:7678834; 3 more
- Col4a2: (TS21, RNA in situ) PMID:11180952; (TS24, RNA in situ) PMID:11180952; 3 more
- Col4a5: (TS23, RNA in situ) PMID:21267068
- Col4a6: (TS23, RNA in situ) PMID:21267068
- Col6a1: (TS22, RNA in situ) PMID:14681479
- Copg1: (TS22, RNA in situ) PMID:14681479
- Cops2 (COP9 signalosome subunit 2): (TS22, RNA in situ) PMID:14681479
- Cops5: (TS21, RNA in situ) PMID:15183309
- Cotl1: (TS23, RNA in situ) PMID:21267068
- Cox4i1: (TS22, RNA in situ) PMID:14681479; (TS28, western) PMID:21613372
- Cox6c: (TS22, RNA in situ) PMID:14681479
- Cox7a2l: (TS22, RNA in situ) PMID:14681479
- Cox7b: (TS22, RNA in situ) PMID:14681479
- Cpd: (TS22, RNA in situ) PMID:14681479
- Cpe: (TS22, RNA in situ) PMID:14681479
- Cpt1c: (TS22, RNA in situ) PMID:14681479
- Cpt2: (TS22, RNA in situ) PMID:14681479
- Cpxm1: (TS22, RNA in situ) PMID:14681479
- Crabp1: (TS27, RNA in situ) PMID:11180952; (TS24, RNA in situ) PMID:11180952; 1 more
- Crebbp: (TS22, immunohistochemistry) PMID:17467007; (TS26, immunohistochemistry) PMID:10610021
- Crim1: (TS28, RNA in situ) PMID:10842084; (TS21, RNA in situ) PMID:10642437; 1 more
- Cryaa: (TS28, western) PMID:10092656; (TS27, immunohistochemistry) PMID:21600198; 9 more
- Cryab: (TS27, immunohistochemistry) PMID:21600198; (TS23, immunohistochemistry) PMID:21600198
- Cryba1: (TS23, RNA in situ) PMID:21267068; (TS27, RT-PCR) PMID:10585769; 1 more
- Cryba2: (TS23, RNA in situ) PMID:21267068
- Crybb1: (TS23, RT-PCR) PMID:27326458; (TS26, RT-PCR) PMID:27326458; 3 more
- Crybb2: (TS27, RT-PCR) PMID:27326458; (TS26, RT-PCR) PMID:27326458; 6 more
- Crybb3: (TS27, RT-PCR) PMID:40840647; (TS27, RT-PCR) PMID:27326458; 5 more
- Cryg: (TS22, immunohistochemistry) PMID:27687499; (TS21, immunohistochemistry) PMID:12117821; 1 more
- Cryga: (TS27, RT-PCR) PMID:10585769; (TS28, RT-PCR) PMID:10585769; 1 more
- Crygc: (TS28, RT-PCR) PMID:20686773; (TS27, RT-PCR) PMID:20686773
- Crygd (crystallin, gamma D): (TS24, RNA in situ) PMID:11180952; (TS23, RNA in situ) PMID:21267068; 6 more
- Crygf: (TS23, RT-PCR) PMID:16620915
- Crygn: (TS23, RNA in situ) PMID:21267068
- Csgalnact1: (TS22, RNA in situ) PMID:14681479
- Csmd3: (TS28, RT-PCR) PMID:18755693; (TS27, RT-PCR) PMID:18755693; 1 more
- Csnk2a1: (TS22, RNA in situ) PMID:14681479
- Csnk2a2: (TS22, RNA in situ) PMID:14681479
- Csrp1: (TS22, RNA in situ) PMID:14681479
- Ctnna1: (TS22, RNA in situ) PMID:14681479
- Ctnnb1: (TS21, immunohistochemistry) PMID:38165569; (TS21, immunohistochemistry) PMID:25184676; 5 more
- Ctsa: (TS22, RNA in situ) PMID:14681479
- Ctsb: (TS21, RNA in situ) PMID:21648018
- Ctsd: (TS22, RNA in situ) PMID:21648018
- Cxcl14 (C-X-C motif chemokine ligand 14): (TS22, RNA in situ) PMID:23727298
- Cyp26b1: (TS22, RNA in situ) PMID:14681479
- Cyp2b19: (TS22, RNA in situ) PMID:14681479
- Cyp39a1: (TS22, RNA in situ) PMID:14681479
- Cyp4f13: (TS22, RNA in situ) PMID:14681479
- Cyp51: (TS22, RNA in situ) PMID:14681479
- Daam1: (TS20, knock-in reporter) PMID:25540130
- Dapl1: (TS28, RT-PCR) PMID:28334846
- Dars1: (TS22, RNA in situ) PMID:14681479
- Dazap1: (TS22, RNA in situ) PMID:14681479
- Ddost (dolichyl-di-phosphooligosaccharide-protein glycotransferase): (TS22, RNA in situ) PMID:14681479
- Ddx5: (TS22, RNA in situ) PMID:14681479
- Ddx60: (TS26, RT-PCR) PMID:18755693; (TS27, RT-PCR) PMID:18755693; 1 more
- Dgkz: (TS22, RNA in situ) PMID:14681479
- Dicer1: (TS28, RT-PCR) PMID:19681134
- Dkk1: (TS27, RNA in situ) PMID:15053977; (TS28, RNA in situ) PMID:15053977
- Dkk2: (TS27, RNA in situ) PMID:15053977; (TS28, RNA in situ) PMID:15053977
- Dkk3: (TS23, RNA in situ) PMID:15527894; (TS28, RNA in situ) PMID:15053977; 2 more
- Dkk4 (dickkopf WNT signaling pathway inhibitor 4): (TS22, RNA in situ) PMID:14681479
- Dld: (TS22, RNA in situ) PMID:14681479
- Dlst: (TS22, RNA in situ) PMID:14681479
- Dlx2: (TS24, RT-PCR) PMID:17969168; (TS25, RT-PCR) PMID:17969168; 3 more
- Dlx5: (TS22, RT-PCR) PMID:17969168; (TS28, RT-PCR) PMID:17969168; 4 more
- Dmtn (dematin actin binding protein): (TS23, RNA in situ) PMID:21267068
- Dnajb1 (DnaJ heat shock protein family (Hsp40) member B1): (TS20, RT-PCR) PMID:27218149; (TS23, RT-PCR) PMID:27218149; 3 more
- Dnmbp: (TS27, RT-PCR) PMID:34127677; (TS23, RNA in situ) PMID:21267068; 1 more
- Dnmt3l: (TS22, RNA in situ) PMID:14681479
- Dpf2: (TS22, RNA in situ) PMID:14681479
- Dpm1: (TS22, RNA in situ) PMID:14681479
- Dpyd: (TS25, RT-PCR) PMID:26212757
- Dtd1: (TS22, RNA in situ) PMID:14681479
- Dusp1: (TS22, RNA in situ) PMID:14681479
- Dusp10 (dual specificity phosphatase 10): (TS22, RNA in situ) PMID:14681479
- Dusp14: (TS22, RNA in situ) PMID:14681479
- Dusp9: (TS22, RNA in situ) PMID:14681479
- Dvl2: (TS28, western) PMID:18824165
- Dvl3: (TS28, western) PMID:18824165
- E130119H09Rik: (TS23, RNA in situ) PMID:21267068
- E2f1: (TS28, RT-PCR) PMID:24142690
- E2f3: (TS22, RNA in situ) PMID:14681479
- E2f4: (TS22, RNA in situ) PMID:14681479
- E2f6: (TS22, RNA in situ) PMID:14681479
- Eaf2: (TS23, RNA in situ) PMID:14517999
- Echs1: (TS22, RNA in situ) PMID:14681479
- Edar: (TS23, RNA in situ) PMID:21267068
- Efna1: (TS22, RNA in situ) PMID:14681479
- Efna5: (TS22, RNA in situ) PMID:14681479
- Efnb1: (TS22, RNA in situ) PMID:14681479
- Ehhadh: (TS22, RNA in situ) PMID:14681479
- Ehmt2 (euchromatic histone lysine N-methyltransferase 2): (TS22, RNA in situ) PMID:14681479
- Eif2s1: (TS23, western) PMID:21044701; (TS27, western) PMID:21044701; 5 more
- Elavl3: (TS22, immunohistochemistry) PMID:18816825; (TS22, immunohistochemistry) PMID:19544586; 2 more
- Elavl4: (TS22, immunohistochemistry) PMID:18816825; (TS22, immunohistochemistry) PMID:19544586; 2 more
- Elf2 (E74-like factor 2): (TS22, RNA in situ) PMID:14681479
- Elovl4: (TS22, immunohistochemistry) PMID:15028285; (TS28, RT-PCR) PMID:15028285; 1 more
- Elovl6: (TS22, RNA in situ) PMID:14681479
- Emx1: (TS25, RNA in situ) PMID:1352754
- Enc1: (TS22, RNA in situ) PMID:14681479
- Eno1: (TS22, RNA in situ) PMID:14681479
- Eno3: (TS22, RNA in situ) PMID:14681479
- Entpd4: (TS22, RNA in situ) PMID:14681479
- Ep300: (TS26, immunohistochemistry) PMID:10610021
- Epb41l2: (TS23, RNA in situ) PMID:21267068
- Epb41l4a: (TS23, RNA in situ) PMID:21267068
- Epha5: (TS24, RT-PCR) PMID:36092713
- Epha6: (TS24, RNA in situ) PMID:26941654
- Epha7: (TS22, RNA in situ) PMID:14681479
- Ephx2: (TS22, RNA in situ) PMID:14681479
- Eps8l3 (EPS8-like 3): (TS22, RNA in situ) PMID:14681479
- Ercc2: (TS25, immunohistochemistry) PMID:25951169; (TS27, immunohistochemistry) PMID:25951169; 1 more
- Erh: (TS22, RNA in situ) PMID:14681479
- Esd: (TS22, RNA in situ) PMID:14681479
- Esr1: (TS22, RNA in situ) PMID:14681479
- Esrra: (TS28, knock-in reporter)
- Esrrg: (TS28, knock-in reporter)
- Etfb: (TS22, RNA in situ) PMID:14681479
- Etl4: (TS23, RNA in situ) PMID:26678520
- Ets1: (TS22, RNA in situ) PMID:14681479
- Extl3: (TS22, RNA in situ) PMID:14681479
- Eya1: (TS22, RNA in situ) PMID:9006082
- Ezr (ezrin): (TS23, RNA in situ) PMID:21267068; (TS22, RNA in situ) PMID:14681479
- Fam114a2: (TS22, RNA in situ) PMID:14681479
- Fam161a: (TS24, RNA in situ) PMID:20705279; (TS22, RNA in situ) PMID:20705279
- Fam222a: (TS27, RT-PCR) PMID:34127677; (TS24, RT-PCR) PMID:34127677
- Fap: (TS23, RNA in situ) PMID:21267068
- Farsb: (TS22, RNA in situ) PMID:14681479
- Fasn: (TS22, RNA in situ) PMID:14681479
- Fat1: (TS24, RNA in situ) PMID:10741417
- Fdft1 (farnesyl diphosphate farnesyl transferase 1): (TS23, RNA in situ) PMID:21267068
- Fgf1: (TS22, RNA in situ) PMID:14681479
- Fgf10: (TS20, RNA in situ) PMID:19407009
- Fgf12: (TS24, RNA in situ) PMID:9232594; (TS22, RNA in situ) PMID:14681479
- Fgf14: (TS22, RNA in situ) PMID:14681479; (TS22, RNA in situ) PMID:17953485
- Fgf2: (TS23, RT-PCR) PMID:11573950; (TS27, RT-PCR) PMID:11573950; 1 more
- Fgf7: (TS22, RNA in situ) PMID:10821755
- Fgfr1: (TS22, immunohistochemistry) PMID:12209838; (TS23, immunohistochemistry) PMID:12209838; 2 more
- Fgfr2: (TS22, RNA in situ) PMID:14681479
- Fgfr3: (TS22, RNA in situ) PMID:16123981; (TS22, RNA in situ) PMID:8432397; 1 more
- Fgfr4: (TS22, RNA in situ) PMID:14681479
- Fgfrl1: (TS23, RNA in situ) PMID:21267068
- Fkbp3: (TS22, RNA in situ) PMID:14681479
- Fktn: (TS27, RT-PCR) PMID:34127677; (TS24, RT-PCR) PMID:34127677
- Flot1: (TS22, RNA in situ) PMID:14681479
- Fn1: (TS20, immunohistochemistry) PMID:10716744
- Foxb2 (forkhead box B2): (TS22, RNA in situ) PMID:14681479
- Foxe3: (TS28, RT-PCR) PMID:27218149; (TS21, immunohistochemistry) PMID:30991053; 5 more
- Foxf1: (TS28, knock-in reporter) PMID:12711542
- Foxm1: (TS22, RNA in situ) PMID:14681479
- Foxo3: (TS22, RNA in situ) PMID:14681479
- Frat2: (TS22, RNA in situ) PMID:14681479
- Fscn1: (TS22, RNA in situ) PMID:15465486
- Fst: (TS21, RNA in situ) PMID:12117821; (TS23, RNA in situ) PMID:21267068
- Fth1: (TS22, RNA in situ) PMID:14681479
- Fubp3: (TS22, RNA in situ) PMID:14681479
- Fyn: (TS22, RNA in situ) PMID:14681479
- Fzd1: (TS22, RNA in situ) PMID:14681479; (TS28, knock-in reporter)
- Fzd2: (TS22, RNA in situ) PMID:17953485; (TS22, RNA in situ) PMID:14681479
- Fzd3: (TS22, RNA in situ) PMID:14681479; (TS28, western) PMID:18824165
- Fzd4: (TS22, RNA in situ) PMID:14681479
- Fzd6: (TS22, RNA in situ) PMID:14681479
- Fzd7: (TS22, RNA in situ) PMID:14681479; (TS24, RNA in situ) PMID:15226823
- G3bp1: (TS22, RNA in situ) PMID:14681479
- Gabbr1: (TS22, RT-PCR) PMID:18985723; (TS28, knock-in reporter); 5 more
- Gabbr2: (TS22, RT-PCR) PMID:18985723; (TS24, immunohistochemistry) PMID:18985723; 5 more
- Gabpa: (TS22, RNA in situ) PMID:14681479
- Gabra1: (TS27, RT-PCR) PMID:18985723; (TS24, RT-PCR) PMID:18985723; 2 more
- Gabra2: (TS25, RT-PCR) PMID:18985723; (TS22, RT-PCR) PMID:18985723; 4 more
- Gabra3: (TS24, RT-PCR) PMID:18985723; (TS27, RT-PCR) PMID:18985723; 4 more
- Gabra4: (TS23, RT-PCR) PMID:18985723; (TS24, RT-PCR) PMID:18985723; 4 more
- Gabrb1: (TS25, RT-PCR) PMID:18985723; (TS24, RT-PCR) PMID:18985723; 3 more
- Gabrb2: (TS22, RT-PCR) PMID:18985723; (TS27, RT-PCR) PMID:18985723; 4 more
- Gabrb3: (TS22, RT-PCR) PMID:18985723; (TS28, RT-PCR) PMID:18985723; 5 more
- Gabrd: (TS27, RT-PCR) PMID:18985723; (TS28, RT-PCR) PMID:18985723; 4 more
- Gabrg1: (TS28, RT-PCR) PMID:18985723; (TS22, RT-PCR) PMID:18985723; 3 more
- Gabrg2 (gamma-aminobutyric acid type A receptor, subunit gamma 2): (TS24, RT-PCR) PMID:18985723; (TS28, RT-PCR) PMID:18985723; 4 more
- Gabrg3: (TS22, RT-PCR) PMID:18985723; (TS28, RT-PCR) PMID:18985723; 4 more
- Gad1 (glutamate decarboxylase 1): (TS25, RT-PCR) PMID:17969168; (TS27, western) PMID:17969168; 11 more
- Gad2: (TS25, RT-PCR) PMID:17969168; (TS28, immunohistochemistry) PMID:17969168; 14 more
- Gadd45g: (TS22, RNA in situ) PMID:14681479
- Galk1: (TS22, RNA in situ) PMID:14681479
- Galnt1: (TS22, RNA in situ) PMID:14681479
- Galnt17: (TS22, RNA in situ) PMID:14681479
- Galnt2: (TS24, RNA in situ) PMID:11159923
- Galnt7: (TS22, RNA in situ) PMID:14681479
- Gamt: (TS28, western) PMID:37677999
- Ganab: (TS22, RNA in situ) PMID:14681479
- Gapdh: (TS22, RNA in situ) PMID:14681479
- Gas2 (growth arrest specific 2): (TS21, immunohistochemistry) PMID:10049561
- Gata2: (TS28, RT-PCR) PMID:18755693
- Gata3: (TS22, RNA in situ) PMID:14681479
- Gatad1: (TS27, RNA in situ) PMID:12062807; (TS28, RNA in situ) PMID:12062807
- Gba1: (TS22, RNA in situ) PMID:11749048; (TS24, RNA in situ) PMID:11749048
- Gbp2: (TS22, RNA in situ) PMID:14681479
- Gcat: (TS22, RNA in situ) PMID:14681479
- Gch1: (TS22, RNA in situ) PMID:14681479
- Gdf11: (TS23, RNA in situ) PMID:10072786
- Gdnf: (TS22, RNA in situ) PMID:8808409
- Gfap: (TS26, immunohistochemistry) PMID:18985738
- Ggct: (TS23, immunohistochemistry) PMID:37677999; (TS27, western) PMID:37677999; 1 more
- Gins1: (TS22, RNA in situ) PMID:14681479
- Gja3: (TS23, RNA in situ) PMID:21267068
- Gja8: (TS28, RT-PCR) PMID:12097863; (TS23, RNA in situ) PMID:21267068
- Gje1: (TS28, RNA in situ) PMID:18849090; (TS28, RT-PCR) PMID:18385072; 1 more
- Gli2: (TS22, RNA in situ) PMID:8150204; (TS23, RNA in situ) PMID:12385751
- Gli3: (TS22, RNA in situ) PMID:8150204
- Gls: (TS22, RNA in situ) PMID:14681479
- Glul: (TS22, RNA in situ) PMID:14681479
- Gm20186: (TS22, RNA in situ) PMID:14681479
- Gmppb: (TS22, RNA in situ) PMID:14681479
- Gmpr: (TS22, RNA in situ) PMID:14681479
- Gmpr2: (TS22, RNA in situ) PMID:14681479
- Gmps: (TS22, RNA in situ) PMID:14681479
- Gnai2: (TS22, RNA in situ) PMID:14681479
- Gnpat: (TS22, RNA in situ) PMID:14681479
- Gns: (TS22, RNA in situ) PMID:14681479
- Golga4: (TS22, RNA in situ) PMID:14681479
- Gpam: (TS22, RNA in situ) PMID:14681479
- Gpd2: (TS22, RNA in situ) PMID:14681479
- Gpr101: (TS22, RNA in situ) PMID:14681479
- Gpr137b: (TS23, RNA in situ) PMID:21267068
- Gpsm2: (TS28, RT-PCR) PMID:19122831; (TS28, western) PMID:19122831; 2 more
- Gpx1: (TS22, RNA in situ) PMID:14681479
- Gpx8: (TS22, RNA in situ) PMID:14681479
- Grk5: (TS28, knock-in reporter)
- Gsk3b (glycogen synthase kinase 3 beta): (TS28, knock-in reporter)
- Gsn: (TS22, RNA in situ) PMID:14681479
- Gss: (TS23, RNA in situ) PMID:21267068; (TS22, RNA in situ) PMID:14681479
- Gstm1: (TS22, RNA in situ) PMID:14681479
- Gstm2: (TS22, RNA in situ) PMID:14681479
- Gstm5: (TS23, RNA in situ) PMID:21267068
- Gstp1: (TS27, immunohistochemistry) PMID:37677999; (TS22, RNA in situ) PMID:14681479; 2 more
- Gstp2: (TS22, RNA in situ) PMID:14681479
- Gstz1 (glutathione transferase zeta 1 (maleylacetoacetate isomerase)): (TS22, RNA in situ) PMID:14681479
- Gsx1 (GS homeobox 1): (TS22, RNA in situ) PMID:14681479
- Gt(ROSA)26Sor: (TS28, knock-in reporter) PMID:26218911
- Gtf2e1: (TS22, RNA in situ) PMID:14681479
- Gtf2ird1: (TS26, immunohistochemistry) PMID:12971990; (TS21, immunohistochemistry) PMID:12971990; 4 more
- Gtf3c2: (TS22, RNA in situ) PMID:14681479
- Gucy1a1: (TS22, RNA in situ) PMID:14681479
- Gucy1b1: (TS22, RNA in situ) PMID:14681479; (TS23, RNA in situ) PMID:21267068
- Guk1: (TS22, RNA in situ) PMID:14681479
- Gusb: (TS22, RNA in situ) PMID:14681479
- Gys1: (TS22, RNA in situ) PMID:14681479
- H19: (TS21, RNA in situ) PMID:11180952
- H2ax: (TS27, immunohistochemistry) PMID:25951169; (TS25, immunohistochemistry) PMID:25951169; 1 more
- Hadh: (TS22, RNA in situ) PMID:14681479
- Hadha: (TS22, RNA in situ) PMID:14681479
- Hagh: (TS22, RNA in situ) PMID:14681479
- Hap1: (TS22, RNA in situ) PMID:14681479
- Hck: (TS25, immunohistochemistry)
- Hes6 (hairy and enhancer of split 6): (TS25, RNA in situ) PMID:10851137; (TS23, RNA in situ) PMID:10851137
- Hgd: (TS22, RNA in situ) PMID:14681479
- Hk1: (TS22, RNA in situ) PMID:14681479
- Hmga2: (TS21, RNA in situ) PMID:16765103; (TS26, RNA in situ) PMID:16765103
- Hmgcs1 (3-hydroxy-3-methylglutaryl-Coenzyme A synthase 1): (TS22, RNA in situ) PMID:14681479
- Hmgn1: (TS28, RT-PCR) PMID:18502697; (TS24, RT-PCR) PMID:18502697; 1 more
- Hmgn2: (TS28, RT-PCR) PMID:18502697; (TS27, immunohistochemistry) PMID:18502697; 2 more
- Hmgn3: (TS27, RT-PCR) PMID:18502697; (TS23, RNA in situ) PMID:21267068; 2 more
- Hmox1: (TS28, western) PMID:37677999; (TS22, RNA in situ) PMID:14681479; 1 more
- Hmox2: (TS22, RNA in situ) PMID:14681479
- Hmx1 (H6 homeobox 1): (TS22, RNA in situ) PMID:11091080; (TS21, RNA in situ) PMID:18423520; 1 more
- Hnf1b: (TS22, RNA in situ) PMID:14681479
- Hnrnpdl: (TS22, RNA in situ) PMID:14681479
- Hoxa2 (homeobox A2): (TS22, RNA in situ) PMID:14681479
- Hoxd11: (TS22, RNA in situ) PMID:14681479
- Hpgds: (TS22, RNA in situ) PMID:14681479
- Hprt1: (TS22, RNA in situ) PMID:14681479
- Hras: (TS21, RNA in situ) PMID:15558479
- Hsd11b1: (TS22, RNA in situ) PMID:14681479
- Hsd17b10: (TS22, RNA in situ) PMID:14681479
- Hsd3b4: (TS22, RNA in situ) PMID:14681479
- Hsd3b8: (TS22, RNA in situ) PMID:14681479
- Hsd3b9: (TS22, RNA in situ) PMID:14681479
- Hsf1: (TS23, western) PMID:18755693; (TS27, western) PMID:18755693; 2 more
- Hsf2: (TS23, western) PMID:18755693; (TS26, western) PMID:18755693; 2 more
- Hsf4: (TS23, RNA in situ) PMID:21267068; (TS26, western) PMID:18755693; 3 more
- Hsp90aa1: (TS24, RNA in situ) PMID:8974842; (TS21, RNA in situ) PMID:8974842; 1 more
- Hsp90ab1: (TS24, RNA in situ) PMID:8974842; (TS21, RNA in situ) PMID:8974842; 1 more
- Hspa5: (TS27, western) PMID:21044701; (TS24, western) PMID:21044701; 5 more
- Hspa8: (TS24, RNA in situ) PMID:8974842; (TS21, RNA in situ) PMID:8974842; 2 more
- Hspb8: (TS22, RNA in situ) PMID:14681479
- Hspd1: (TS22, RNA in situ) PMID:8974842; (TS21, RNA in situ) PMID:8974842; 1 more
- Hspg2 (perlecan (heparan sulfate proteoglycan 2)): (TS20, immunohistochemistry) PMID:10716744
- Iars1: (TS22, RNA in situ) PMID:14681479
- Id1: (TS24, RNA in situ) PMID:8989524; (TS22, RNA in situ) PMID:8989524
- Id2: (TS27, RNA in situ) PMID:11180952; (TS22, RNA in situ) PMID:8989524; 4 more
- Id3: (TS22, RNA in situ) PMID:8989524; (TS24, RNA in situ) PMID:8989524
- Id4: (TS22, RNA in situ) PMID:8989524; (TS24, RNA in situ) PMID:8989524
- Ide: (TS22, RNA in situ) PMID:14681479
- Idh1: (TS22, RNA in situ) PMID:14681479
- Idh2: (TS22, RNA in situ) PMID:17626619; (TS22, RNA in situ) PMID:14681479
- Idh3a: (TS22, RNA in situ) PMID:14681479
- Idi1: (TS22, RNA in situ) PMID:14681479
- Ifnar1: (TS22, RNA in situ) PMID:14681479
- Igf2: (TS22, RNA in situ) PMID:14681479
- Igf2bp1: (TS23, RNA in situ) PMID:21267068
- Il10rb: (TS22, RNA in situ) PMID:14681479
- Impa1: (TS22, RNA in situ) PMID:14681479
- Inmt: (TS22, RNA in situ) PMID:14681479
- Ip6k1: (TS22, RNA in situ) PMID:14681479
- Ip6k2: (TS22, RNA in situ) PMID:14681479
- Ipo8: (TS23, RNA in situ) PMID:21267068
- Irf2: (TS28, western) PMID:10364426; (TS28, RT-PCR) PMID:10364426
- Irf4: (TS28, western) PMID:10364426
- Irf8: (TS28, RT-PCR) PMID:10364426; (TS28, RT-PCR) PMID:10092656; 2 more
- Ism1: (TS28, immunohistochemistry) PMID:24675886; (TS27, immunohistochemistry) PMID:24675886
- Itga2: (TS26, immunohistochemistry) PMID:7521231; (TS21, RNA in situ) PMID:7521231; 1 more
- Itga4: (TS22, RNA in situ) PMID:14681479; (TS23, immunohistochemistry) PMID:12837626
- Itgb1: (TS20, immunohistochemistry) PMID:17493607
- Itsn1: (TS22, RNA in situ) PMID:14681479
- Jag1: (TS23, RNA in situ) PMID:21267068; (TS21, immunohistochemistry) PMID:19191219; 1 more
- Jam2: (TS28, RT-PCR) PMID:17118692
- Jam3: (TS28, RT-PCR) PMID:17118692

Identifier: EMAPA:17838
Parent terms: part of eye; part of eye anterior segment
Child terms with annotated genes: lens fiber (192); lens capsule (14); lens epithelium (276); lens core (5); lens cortex (5); lens zone (17)
